Relations of Homo sapiens GPR34 in MSigDB transcription factor motif sets, through Pathway Commons

GPR34 has its expression controlled by MEF2A; REPIN1; STAT5A.